Disease: spinocerebellar ataxia type 4
Species: Homo sapiens
Database: GenCC gene-disease validity submissions
Identifier: MONDO:0010847

Genes (1):
- ZFHX3 (zinc finger homeobox 3): moderate (autosomal dominant, Ambry Genetics); strong (autosomal dominant, PanelApp Australia) PMID:37292950 PMID:38412861
